Organism: Caenorhabditis elegans
Source: WormBase anatomy annotations
Further genes annotated only to more specific terms: 1647

Genes expressed here (113):
- alg-1 (Protein argonaute-1): WBPaper00006525; WBPaper00040911
- alg-2 (Protein argonaute-1): WBPaper00040911
- apl-1 (Amyloid-beta-like protein): WBPaper00031506
- arf-1 (ADP-ribosylation factor 1-like 2): WBPaper00024631
- baz-2 (Bromodomain adjacent to zinc finger domain protein 2): WBPaper00003499
- C33A11.2 (Aa_trans domain-containing protein): WBPaper00044287
- ceh-39 (Homeobox protein ceh-39): WBPaper00029055
- ceh-63 (Homeobox protein ceh-63): WBPaper00040555 | partial, WBPaper00029055
- clh-3 (Chloride channel protein;Chloride channel protein clh-3): WBPaper00004423
- cnp-3 (Calcineurin-interacting protein 3): partial, WBPaper00031862
- cog-1 (Homeobox domain-containing protein): WBPaper00056194; WBPaper00064080
- cpl-1 (Cathepsin L-like): WBPaper00005099
- crb-3 (Syndecan): WBPaper00046449
- crh-2 (CREB homolog crh-2): uncertain, WBPaper00042262
- crt-1 (Calreticulin): WBPaper00004880
- cyn-4 (Peptidyl-prolyl cis-trans isomerase 4): WBPaper00024263
- daf-12 (Nuclear hormone receptor HR3;Nuclear hormone receptor family member daf-12): WBPaper00004181
- daf-18 (Phosphatidylinositol 3,4,5-trisphosphate 3-phosphatase and dual-specificity protein phosphatase daf-18): WBPaper00041458
- ddx-23 (putative ATP-dependent RNA helicase DDX23): WBPaper00048898
- dgn-1 (Dystroglycan 1): WBPaper00027321
- dmd-9 (DM domain-containing protein): WBPaper00064718
- dna-2 (DNA replication ATP-dependent helicase/nuclease DNA2): WBPaper00005745
- doxa-1 (Dual oxidase maturation factor 1): WBPaper00041607
- dre-1 (F-box domain-containing protein;F-box protein dre-1): WBPaper00029151
- dsh-1 (DiSHevelled related): WBPaper00040178
- eff-1 (Protein kinase domain-containing protein): partial, WBPaper00005122
- elo-2 (Long chain fatty acid elongase 2): WBPaper00005728
- emb-9 (Collagen alpha-1(IV) chain): WBPaper00056581
- evl-20 (ADP-ribosylation factor-like protein 2): WBPaper00005256
- fln-1 (Calponin-homology (CH) domain-containing protein;FiLamiN (actin binding protein) homolog): WBPaper00037051; WBPaper00039984
- fos-1 (Transcription factor fos-1): WBPaper00031111
- frk-1 (Fer-related kinase 1): WBPaper00048523
- glb-12 (GLOBIN domain-containing protein): WBPaper00048924
- gsr-1 (Glutathione reductase, mitochondrial): WBPaper00049591
- gvd-1 (Mediator of RNA polymerase II transcription subunit 21): WBPaper00066528
- hda-2 (Putative histone deacetylase 2): WBPaper00062159
- hgrs-1 (Hepatocyte growth factor-regulated tyrosine kinase substrate): WBPaper00026641
- homt-1 (Alpha N-terminal protein methyltransferase 1): WBPaper00030770
- hut-1 (UAA transporter): WBPaper00032977
- ifa-1 (Intermediate filament protein A;Intermediate filament protein ifa-1): WBPaper00006137
- ifa-4 (Intermediate filament protein ifa-4): WBPaper00053796
- ifb-1 (Intermediate filament protein ifb-1): WBPaper00004761
- ifc-2 (IF rod domain-containing protein;Intermediate Filament, C;Intermediate filament protein ifc-2): WBPaper00056896; WBPaper00059330
- ins-17 (Insulin-like peptide 17): WBPaper00041709; WBPaper00042184
- irk-2 (Inward rectifier potassium channel irk-1): WBPaper00040701
- jun-1 (BZIP domain-containing protein;Transcription factor jun-1): WBPaper00029055
- lin-26 (Transcription factor lin-26): WBPaper00002551; WBPaper00006399
- lin-29 (C2H2-type domain-containing protein;Zinc finger transcription factor lin-29): partial, WBPaper00029055
- lin-7 (Protein lin-7 homolog): WBPaper00060988
- lit-1 (Serine/threonine kinase NLK): WBPaper00045459
- mab-23 (DM domain-containing protein mab-23): partial, WBPaper00005463
- mcm-2 (DNA replication licensing factor MCM2): WBPaper00006525; WBPaper00005281
- mig-10 (Abnormal cell migration protein 10): WBPaper00044874
- mir-1022 (ncRNA): WBPaper00053778
- mir-237 (ncRNA): WBPaper00026854
- mir-52 (ncRNA): WBPaper00032329; WBPaper00036127
- mir-53 (ncRNA): WBPaper00032329; WBPaper00036127
- mir-84 (ncRNA): WBPaper00026854
- mlck-1 (Protein kinase domain-containing protein): WBPaper00054992
- nas-9 (Zinc metalloproteinase nas-9): WBPaper00035910
- nck-1 (NCK (Non-Catalytic region of tyrosine Kinase) adaptor protein family): WBPaper00038275
- ncr-1 (NPC intracellular cholesterol transporter 1 homolog 1): WBPaper00024550
- nhr-111 (Nuclear hormone receptor family member nhr-111): uncertain, WBPaper00041200
- nid-1 (Nidogen): WBPaper00004414; WBPaper00056581
- nsf-1 (Vesicle-fusing ATPase): WBPaper00027676
- num-1 (Numb-related protein 1;PID domain-containing protein): WBPaper00031894
- osm-11 (Notch ligand osm-11): WBPaper00032102
- pak-1 (Serine/threonine-protein kinase pak-1): WBPaper00003060
- pan-1 (P-granule-associated novel protein 1): WBPaper00042412
- par-3 (PDZ domain-containing protein;Partitioning defective protein 3): WBPaper00024262
- pas-5 (Proteasome subunit alpha type-5): WBPaper00040206
- pat-12 (Protein pat-12): WBPaper00006525; WBPaper00037850
- pat-3 (Integrin beta pat-3): WBPaper00038447
- perm-5 (PERMeable eggshell): uncertain, WBPaper00027104
- pezo-1 (Piezo-type mechanosensitive ion channel component 1): WBPaper00062438
- pqn-21 (C2H2-type domain-containing protein): uncertain, WBPaper00042262
- prkl-1 (LIM zinc-binding domain-containing protein): WBPaper00040178; WBPaper00044287
- puf-9 (PUM-HD domain-containing protein): WBPaper00029255
- rga-2 (Rho GTPase-activating protein 20): WBPaper00030733
- rin-1 (Protein kinase domain-containing protein;Protein sprint;Rab-GAP TBC domain-containing protein;SH2 domain-containing protein;TLDc domain-containing protein;VPS9 domain-containing protein): WBPaper00043985
- riok-1 (Serine/threonine-protein kinase RIO1): WBPaper00045385
- rme-8 (J domain-containing protein): WBPaper00004810
- rnf-121 (E3 ubiquitin ligase rnf-121): WBPaper00036076
- rsef-1 (Ras and EF-hand domain-containing protein homolog): partial, WBPaper00005281
- rund-1 (RUN domain-containing protein): WBPaper00045066
- smf-1 (NRAMP-like transporter smf-1): WBPaper00035485
- sorb-1 (SH3 domain-containing protein;Sorbin and SH3 domain-containing protein 1 homolog): WBPaper00053155
- sqv-1 (UDP-glucuronate decarboxylase): WBPaper00005867
- sqv-4 (UDP-glucose 6-dehydrogenase): WBPaper00005541
- sqv-5 (Chondroitin sulfate synthase sqv-5;Hexosyltransferase): WBPaper00005867
- srg-33 (Serpentine receptor class gamma-33): WBPaper00006525; WBPaper00053510
- swm-1 (Serine protease inhibitor swm-1): partial, WBPaper00055797
- tat-2 (Phospholipid-transporting ATPase): WBPaper00032240
- tat-4 (Phospholipid-transporting ATPase): WBPaper00032240
- tdc-1 (Tyrosine decarboxylase): WBPaper00046333
- teg-1 (GYF domain-containing protein): WBPaper00050164
- toh-1 (Zinc metalloproteinase nas-26): WBPaper00035910
- try-5 (Trypsin-like protease try-5): WBPaper00055797
- ubq-2 (Ubiquitin): WBPaper00002284
- unc-14 (RUN domain-containing protein): WBPaper00053027
- unc-50 (Protein unc-50): WBPaper00031010
- unc-60 (Actin-depolymerizing factor 2): WBPaper00045029
- unc-62 (Homeobox protein unc-62): WBPaper00042262 | partial, WBPaper00029055
- unc-78 (Actin-interacting protein 1): WBPaper00038403
- unc-83 (KASH domain-containing protein;Nuclear migration protein unc-83): partial, WBPaper00005053
- vab-19 (ANK_REP_REGION domain-containing protein): WBPaper00038447
- vang-1 (Vang-like protein): WBPaper00040178
- vha-6 (V-type proton ATPase 116 kDa subunit a 3): WBPaper00004842
- vha-7 (V-type proton ATPase 116 kDa subunit a 4): WBPaper00004842
- vrk-1 (Serine/threonine-protein kinase VRK1): WBPaper00049173
- vsra-1 (Piwi domain-containing protein): WBPaper00065028
- wrt-5 (Warthog protein 5): WBPaper00003717
- ZC506.1 (alpha-1,2-Mannosidase): WBPaper00062528

Genes expressed here: WBPaper00006525 (60):
C17H11.6 ccm-3 ced-12 ceh-74 cls-1 cnb-1 dog-1 eif-3.E elo-3 ephx-1 erm-1 F23F1.5 F33H2.3 gale-1 got-1.2 hum-5 isp-1 lin-22 mdt-15 metl-1 mig-38 moc-1 nas-22 nhr-112 ntl-2.1
nuo-3 ost-1 pld-1 ppk-2 pqbp-1.1 ptb-1 R12E2.13 rap-2 rer-1 rpl-12 rpl-24 rpl-28 rpl-34 rpt-2 rsp-8 sel-9 siah-1 smgl-1 snr-5 soc-2 T24H10.1 T26C12.1 tbb-2 tbc-11 tin-44
tre-3 tsg-101 ttyh-1 ufm-1 vps-52 Y41D4A.4 Y47G6A.7 Y48C3A.1 Y54F10AL.1 ZK632.12

Genes expressed here: WBPaper00032329 (15):
- mir-785 (ncRNA)
- mir-80 (ncRNA)
- mir-252 (ncRNA)
- mir-359 (ncRNA)
- let-7 (ncRNA)
- mir-259 (ncRNA)
- mir-85 (ncRNA)
- mir-358 (ncRNA)
- mir-357 (ncRNA)
- mir-240 (ncRNA)
- mir-90 (ncRNA)
- mir-71 (ncRNA)
- mir-265 (ncRNA)
- lin-4 (ncRNA)
- mir-786 (ncRNA)

Genes expressed here: WBPaper00005281 (5):
- R12C12.6 (TMEM9 protein;Transmembrane protein 9)
- toca-2 (Transducer of Cdc42-dependent actin assembly protein 2 homolog)
- ngat-1 (Beta-1,4-N-acetylgalactosaminyltransferase)
- asp-3 (Aspartic protease 3)
- dhs-21 (L-xylulose reductase)

Genes expressed here: WBPaper00026617 (47):
- msp-29
- msp-45 (Major sperm protein 19/31/40/45/50/51/53/59/61/65/81/113/142)
- msp-3 (Major sperm protein 3)
- msp-61
- msp-51 (Major sperm protein 19/31/40/45/50/51/53/59/61/65/81/113/142)
- msp-49 (Major sperm protein 49)
- msp-37 (pseudo)
- msp-10 (Major sperm protein 10/36/56/76)
- msp-54
- msp-50 (Major sperm protein 19/31/40/45/50/51/53/59/61/65/81/113/142)
- msp-52 (pseudo)
- msp-70
- msp-60
- msp-36 (Major sperm protein 10/36/56/76)
- msp-47
- msp-152 (Major sperm protein 152)
- msp-42 (pseudo)
- msp-24
- msp-19 (Major sperm protein 19/31/40/45/50/51/53/59/61/65/81/113/142)
- msp-57 (Major sperm protein 55/57)
- msp-53 (Major sperm protein 19/31/40/45/50/51/53/59/61/65/81/113/142)
- msp-32 (Major sperm protein 32)
- msp-81 (Major Sperm Protein)
- msp-38 (Major sperm protein 38)
- msp-78 (Major sperm protein 78)
- msp-74 (MSP domain-containing protein)
- msp-41
- msp-56 (Major sperm protein 10/36/56/76)
- msp-79 (Major sperm protein 77/79)
- msp-62
- msp-58 (MSP domain-containing protein)
- msp-76 (Major sperm protein 10/36/56/76)
- msp-59 (Major sperm protein 19/31/40/45/50/51/53/59/61/65/81/113/142)
- msp-142 (Major sperm protein 19/31/40/45/50/51/53/59/61/65/81/113/142)
- msp-113 (Major sperm protein 19/31/40/45/50/51/53/59/61/65/81/113/142)
- msp-72
- msp-64 (Major sperm protein 19/31/40/45/50/51/53/59/61/65/81/113/142)
- msp-33 (Major sperm protein 33)
- msp-40 (Major sperm protein 19/31/40/45/50/51/53/59/61/65/81/113/142)
- msp-63 (Major sperm protein 63)
- msp-65 (Major sperm protein 19/31/40/45/50/51/53/59/61/65/81/113/142)
- msp-48
- msp-55 (Major sperm protein 55/57)
- msp-71 (pseudo)
- msp-77 (Major sperm protein 77/79)
- msp-46
- msp-31 (Major sperm protein 19/31/40/45/50/51/53/59/61/65/81/113/142)

Genes expressed here: WBPaper00034741 (4):
- inx-10 (Innexin;Innexin-10)
- inx-11 (Innexin;Innexin-11)
- inx-5 (Innexin-5)
- inx-9 (Innexin)

Genes expressed here: WBPaper00042184 (8):
ins-6, daf-28, ins-36, ins-15, ins-34, ins-8, ins-7, ins-39

Genes expressed here: WBPaper00050037 (8):
- sup-28 (tRNA-Trp)
- sup-5 (tRNA-Trp)
- sup-21 (tRNA-Trp)
- sup-24 (tRNA-Trp)
- sup-7 (tRNA-Trp)
- sup-34
- sup-29 (tRNA-Trp)
- sup-33 (tRNA-Trp)

Structure: uterus
The organ in which the eggs are developed and protected until laid.
Identifier: WBbt:0006760
Parent terms: is a Tissue; part of hermaphrodite gonad; part of egg-laying apparatus
Child terms with annotated genes: dorsal uterine cell (578); uterine toroidal epithelial cell (636); uterine seam cell (233); uterine-vulval cell (724)
